microRNA set: regulation of myosin-light-chain-phosphatase activity
Species: Homo sapiens
Database: miEAA, miRPathDB GO Biological process mature

microRNAs (7):
hsa-miR-200c-3p, hsa-miR-148a-3p, hsa-miR-200b-3p, hsa-miR-135a-5p, hsa-miR-5007-3p, hsa-miR-203a-3p, hsa-miR-144-5p
